# disaccharide binding

Organism: Danio rerio
Source: Gene Ontology annotations
Aspect: molecular function
Evidence codes: IDA direct assay

Binding to a disaccharide. Disaccharides are sugars composed of two monosaccharide units.

Genes annotated directly (1):
- aep1 (aerolysin-like protein): enables, IDA PMID:26711430

Further genes annotated to more specific terms (1):
- grifin (galectin-related inter-fiber protein)

Identifier: GO:0048030
Parent terms: is a oligosaccharide binding
Child terms with annotated genes: lactose binding (1)
